Set: Stromal cells in Muscle
Species: Homo sapiens
Database: Enrichr library Descartes Cell Types and Tissue 2021
Set type: marker genes of a cell type
Resource: https://descartes.brotmanbaty.org/bbi/human-gene-expression-during-development/

Genes (94):
- ABCC6P1 (ATP binding cassette subfamily C member 6 pseudogene 1)
- ACKR4 (atypical chemokine receptor 4)
- ANGPTL1 (angiopoietin like 1)
- ANOS1 (anosmin 1)
- ARSJ (arylsulfatase family member J)
- ASPN (asporin)
- C1QTNF12 (C1q and TNF related 12)
- C1R (complement C1r)
- C1S (complement C1s)
- CACNA1G (calcium voltage-gated channel subunit alpha1 G)
- CBLN3 (cerebellin 3 precursor)
- CBLN4 (cerebellin 4 precursor)
- CCBE1 (collagen and calcium binding EGF domains 1)
- CCK (cholecystokinin)
- CDH18 (cadherin 18)
- CILP (cartilage intermediate layer protein)
- CNTFR (ciliary neurotrophic factor receptor)
- CNTNAP4 (contactin associated protein family member 4)
- COL12A1 (collagen type XII alpha 1 chain)
- COL1A1 (collagen type I alpha 1 chain)
- COL1A2 (collagen type I alpha 2 chain)
- COL3A1 (collagen type III alpha 1 chain)
- COL6A6 (collagen type VI alpha 6 chain)
- COL8A2 (collagen type VIII alpha 2 chain)
- COLGALT2 (collagen beta(1-O)galactosyltransferase 2)
- CTSK (cathepsin K)
- CXCL14 (C-X-C motif chemokine ligand 14)
- DCAF12L1 (DDB1 and CUL4 associated factor 12 like 1)
- DCN (decorin)
- DIO3 (iodothyronine deiodinase 3)
- DIRC1 (disrupted in renal carcinoma 1)
- DKK2 (dickkopf Wnt signaling pathway inhibitor 2)
- DNASE1L2 (deoxyribonuclease 1 like 2)
- DPT (dermatopontin)
- EGFL6 (EGF like domain multiple 6)
- FAIM2 (Fas apoptotic inhibitory molecule 2)
- FAM43B (family with sequence similarity 43 member B)
- FBLN1 (fibulin 1)
- FGF18 (fibroblast growth factor 18)
- FGF19 (fibroblast growth factor 19)
- FNDC1 (fibronectin type III domain containing 1)
- FNDC1-IT1 (FNDC1 intronic transcript 1)
- GDF6 (growth differentiation factor 6)
- GREM1 (gremlin 1, DAN family BMP antagonist)
- IGFBP6 (insulin like growth factor binding protein 6)
- ISLR (immunoglobulin superfamily containing leucine rich repeat)
- ITM2A (integral membrane protein 2A)
- ITPRID1 (ITPR interacting domain containing 1)
- KCNA1 (potassium voltage-gated channel subfamily A member 1)
- KCNJ16 (potassium inwardly rectifying channel subfamily J member 16)
- KDELR3 (KDEL endoplasmic reticulum protein retention receptor 3)
- LIF (LIF interleukin 6 family cytokine)
- LINC00645 (long independently transcribed non-coding RNA 645)
- LMO7DN (LMO7 downstream neighbor)
- LMX1A (LIM homeobox transcription factor 1 alpha)
- LUM (lumican)
- LVRN (laeverin)
- MFAP5 (microfibril associated protein 5)
- MGAM (maltase-glucoamylase)
- MGP (matrix Gla protein)
- MIR1245A (microRNA 1245a)
- MRC2 (mannose receptor C-type 2)
- OGN (osteoglycin)
- OSR1 (odd-skipped related transcription factor 1)
- PAX1 (paired box 1)
- PCDHA7 (protocadherin alpha 7)
- PCOLCE (procollagen C-endopeptidase enhancer)
- PDGFRA (platelet derived growth factor receptor alpha)
- PDGFRL (platelet derived growth factor receptor like)
- PHEX (phosphate regulating endopeptidase X-linked)
- PI15 (peptidase inhibitor 15)
- PI16 (peptidase inhibitor 16)
- PLPPR5 (phospholipid phosphatase related 5)
- POSTN (periostin)
- PTCHD1 (patched domain containing 1)
- RN7SK (RNA component of 7SK nuclear ribonucleoprotein)
- RNU6-1216P (RNA, U6 small nuclear 1216, pseudogene)
- RNU7-47P (RNA, U7 small nuclear 47 pseudogene)
- RSPO3 (R-spondin 3)
- RTL3 (retrotransposon Gag like 3)
- SCARA5 (scavenger receptor class A member 5)
- SHISA3 (shisa family member 3)
- SHISA6 (shisa family member 6)
- SHOX2 (SHOX homeobox 2)
- SLC28A1 (solute carrier family 28 member 1)
- SMOC2 (SPARC related modular calcium binding 2)
- SPON2 (spondin 2)
- TEX26-AS1 (TEX26 antisense RNA 1)
- TMEM119 (transmembrane protein 119)
- TMEM26 (transmembrane protein 26)
- TNXB (tenascin XB)
- WNT10B (Wnt family member 10B)
- WSCD2 (WSC domain sialate O sulfotransferase 2)
- XPNPEP2 (X-prolyl aminopeptidase 2)
